# luteinizing hormone secretion

Organism: Rattus norvegicus
Source: Gene Ontology annotations
Aspect: biological process
Evidence codes: IEA electronic annotation; ISO sequence orthology; ISS sequence or structural similarity

The regulated release of luteinizing hormone, a gonadotropic glycoprotein hormone secreted by the anterior pituitary.

Genes annotated directly (4):
- Tmf1 (TATA element modulatory factor 1): acts upstream of or within, ISO
- Cga (glycoprotein hormones, alpha polypeptide): acts upstream of or within, ISO
- Tbx3 (T-box transcription factor 3): involved in, ISS; IEA; ISO
- Foxd1 (forkhead box D1): involved in, ISO

Identifier: GO:0032275
Parent terms: is a gonadotropin secretion
